G-quadruplex DNA unwinding (GO:0044806)
Homo sapiens, miEAA, GO Annotations indirect mature

microRNAs (191):
hsa-let-7a-5p, hsa-let-7b-5p, hsa-let-7c-3p, hsa-let-7c-5p, hsa-let-7d-5p, hsa-let-7e-5p, hsa-let-7f-5p, hsa-let-7g-5p, hsa-let-7i-5p, hsa-miR-103a-3p, hsa-miR-107, hsa-miR-1199-3p, hsa-miR-1224-3p, hsa-miR-124-3p, hsa-miR-1252-5p, hsa-miR-1260b, hsa-miR-1277-5p, hsa-miR-128-3p, hsa-miR-1281, hsa-miR-1286, hsa-miR-1295b-3p, hsa-miR-1296-5p, hsa-miR-1323, hsa-miR-140-3p, hsa-miR-144-3p,
hsa-miR-149-5p, hsa-miR-15a-5p, hsa-miR-15b-5p, hsa-miR-16-5p, hsa-miR-18a-3p, hsa-miR-18b-3p, hsa-miR-190a-3p, hsa-miR-191-5p, hsa-miR-192-5p, hsa-miR-193b-3p, hsa-miR-195-5p, hsa-miR-197-3p, hsa-miR-202-3p, hsa-miR-204-5p, hsa-miR-211-5p, hsa-miR-2115-3p, hsa-miR-215-5p, hsa-miR-216a-3p, hsa-miR-216b-5p, hsa-miR-219b-3p, hsa-miR-224-5p, hsa-miR-24-3p, hsa-miR-25-3p, hsa-miR-2682-3p, hsa-miR-27b-3p,
hsa-miR-302a-5p, hsa-miR-302f, hsa-miR-30a-5p, hsa-miR-30c-5p, hsa-miR-3123, hsa-miR-3125, hsa-miR-3156-5p, hsa-miR-3157-3p, hsa-miR-3173-3p, hsa-miR-3178, hsa-miR-3185, hsa-miR-324-5p, hsa-miR-329-3p, hsa-miR-329-5p, hsa-miR-340-5p, hsa-miR-3529-3p, hsa-miR-361-5p, hsa-miR-3613-3p, hsa-miR-3617-3p, hsa-miR-362-3p, hsa-miR-3622a-5p, hsa-miR-3658, hsa-miR-3664-3p, hsa-miR-3664-5p, hsa-miR-3675-3p,
hsa-miR-3681-3p, hsa-miR-374a-3p, hsa-miR-3916, hsa-miR-3919, hsa-miR-3928-3p, hsa-miR-3929, hsa-miR-424-5p, hsa-miR-4271, hsa-miR-4284, hsa-miR-4310, hsa-miR-4311, hsa-miR-4423-3p, hsa-miR-4446-5p, hsa-miR-4458, hsa-miR-4464, hsa-miR-4476, hsa-miR-4477a, hsa-miR-4478, hsa-miR-4486, hsa-miR-4500, hsa-miR-4504, hsa-miR-4533, hsa-miR-4539, hsa-miR-4641, hsa-miR-4649-5p,
hsa-miR-4684-5p, hsa-miR-4709-3p, hsa-miR-4717-3p, hsa-miR-4724-5p, hsa-miR-4725-3p, hsa-miR-4747-5p, hsa-miR-4748, hsa-miR-4755-5p, hsa-miR-4779, hsa-miR-4786-3p, hsa-miR-4793-3p, hsa-miR-485-5p, hsa-miR-497-5p, hsa-miR-5003-3p, hsa-miR-5006-3p, hsa-miR-5008-5p, hsa-miR-500b-3p, hsa-miR-5011-5p, hsa-miR-505-3p, hsa-miR-508-5p, hsa-miR-5089-5p, hsa-miR-510-5p, hsa-miR-513c-5p, hsa-miR-514b-5p, hsa-miR-5196-5p,
hsa-miR-5197-3p, hsa-miR-539-5p, hsa-miR-541-3p, hsa-miR-548an, hsa-miR-548at-5p, hsa-miR-548c-3p, hsa-miR-548o-3p, hsa-miR-551b-5p, hsa-miR-552-5p, hsa-miR-5579-5p, hsa-miR-5580-3p, hsa-miR-5582-3p, hsa-miR-5582-5p, hsa-miR-570-3p, hsa-miR-580-3p, hsa-miR-592, hsa-miR-597-5p, hsa-miR-6077, hsa-miR-6089, hsa-miR-615-3p, hsa-miR-619-5p, hsa-miR-623, hsa-miR-6499-5p, hsa-miR-6506-5p, hsa-miR-6512-3p,
hsa-miR-654-5p, hsa-miR-661, hsa-miR-665, hsa-miR-6720-5p, hsa-miR-6721-5p, hsa-miR-6729-5p, hsa-miR-6771-3p, hsa-miR-6780b-5p, hsa-miR-6781-3p, hsa-miR-6783-5p, hsa-miR-6832-3p, hsa-miR-6838-5p, hsa-miR-6849-3p, hsa-miR-6859-5p, hsa-miR-6876-5p, hsa-miR-6884-5p, hsa-miR-6888-5p, hsa-miR-6891-5p, hsa-miR-6894-5p, hsa-miR-708-3p, hsa-miR-7112-5p, hsa-miR-7154-3p, hsa-miR-7157-5p, hsa-miR-7158-3p, hsa-miR-7160-5p,
hsa-miR-7162-3p, hsa-miR-744-5p, hsa-miR-765, hsa-miR-766-3p, hsa-miR-766-5p, hsa-miR-7703, hsa-miR-7843-3p, hsa-miR-7847-3p, hsa-miR-7977, hsa-miR-873-5p, hsa-miR-877-3p, hsa-miR-92a-3p, hsa-miR-93-3p, hsa-miR-939-3p, hsa-miR-944, hsa-miR-98-5p
